11678601-Table5
Homo sapiens, Harmonizome dataset GeneSigDB Published Gene Signatures

Study: PMID:11678601
Link: http://genesigdb.org/genesigdb/signaturedetail.jsp?signatureId=11678601-Table5
Set type: PubMedID
Association: gene-PubMedID associations by PubMedID of publication reporting gene signature
Measurement: association by data aggregation

Genes (14):
- EIF5 (eukaryotic translation initiation factor 5)
- MVD (mevalonate diphosphate decarboxylase)
- RPL21 (ribosomal protein L21)
- RPL34 (ribosomal protein L34)
- RPL38 (ribosomal protein L38)
- RPL41 (ribosomal protein L41)
- RPS17 (ribosomal protein S17)
- RPS20 (ribosomal protein S20)
- RPS24 (ribosomal protein S24)
- RPS27A (ribosomal protein S27a)
- RPS4X (ribosomal protein S4 X-linked)
- SLC1A6 (solute carrier family 1 member 6)
- STT3A (STT3 oligosaccharyltransferase complex catalytic subunit A)
- TARS1 (threonyl-tRNA synthetase 1)
